# L3MBTL1

Organism: Homo sapiens
Source: miEAA, miRTarBase mature

microRNAs (1):
- hsa-miR-218-5p
